Gene set: remodeling
Species: Homo sapiens
Database: Harmonizome dataset GeneRIF Biological Term Annotations
Set type: biological term
Association: gene-biological term associations from literature-supported statements describing functions of genes
Measurement: association by literature curation

Genes (787):
ABCA1, ABI1, ABL1, ACE, ACE2, ACKR2, ACTA1, ACTA2, ACTG1, ACTR2, ACTR3, ACVR1C, ACVRL1, ADAM17, ADAM33, ADAM8, ADAMDEC1, ADAMTS1, ADAMTS13, ADD1, ADD3, ADGRG3, ADIPOQ, ADM2, ADNP,
ADORA2B, ADRB1, ADRB2, ADRB3, AGER, AGT, AGTR1, AGTR2, AJUBA, AKAP12, AKAP13, AKAP9, AKT1, ALDOA, ALOX15, ANG, ANGPT1, ANGPT2, ANK3, ANPEP, ANXA2, ANXA5, APOA1, APOA2, APOB,
APOF, APOO, APP, ARF6, ARFGEF2, ARHGAP1, ARHGAP21, ARHGAP32, ARHGAP45, ARHGEF5, ARHGEF7, ARID1A, ARID1B, ARID4A, ARPC5, ASAP3, ASB2, ASH1L, ATM, ATP2A1, ATP2A2, ATRX, BAIAP2, BANF1, BASP1,
BAX, BAZ1A, BAZ1B, BCAR3, BCL10, BCL2L1, BDNF, BGLAP, BGN, BIN1, BIRC5, BMP2, BMP4, BMP6, BMP7, BMPR1A, BMPR1B, BMPR2, BSG, BTG2, C1QBP, C3, CALCA, CALD1, CALR,
CAMK2A, CAPN1, CAPZA1, CAPZB, CASR, CAV1, CBL, CBX5, CCAR1, CCL17, CCL2, CCN1, CCN2, CCN3, CCN4, CCND1, CCR3, CCR7, CD151, CD248, CD68, CD81, CD8A, CD8B, CDC42,
CDCA2, CDH1, CDH5, CDK2, CDK2AP1, CDK6, CDKN1A, CDKN2B-AS1, CEBPA, CEBPB, CETP, CFL1, CFLAR, CGB3, CHD1, CHD1L, CHD4, CHD7, CHD8, CHI3L1, CHM, CHN2, CHRNA7, CHUK, CIITA,
CLDN1, CMA1, CNN3, COL16A1, COL1A1, COL1A2, COL3A1, COL7A1, CORO7, CPA2, CR2, CREB1, CREBBP, CREM, CRH, CRLS1, CRP, CRYAB, CSF1, CSNK2A1, CTHRC1, CTNNAL1, CTNNB1, CTNND1, CTSD,
CTSG, CTTN, CX3CL1, CX3CR1, CXCL10, CXCL12, CXCL16, CXCR3, CYBA, CYBB, CYP11B2, CYP27B1, CYP3A4, CYP7A1, CYSLTR1, CYTH2, DAP3, DAPP1, DCN, DDB2, DEFB104A, DEFB104B, DIAPH3, DKK1, DKK3,
DLC1, DMD, DNAJB2, DNM1, DNM1L, DNM2, DOK4, DPF3, DPP8, DPP9, EBAG9, EDN1, EEF1A1, EEF1A2, EFNB2, EGFR, EGR1, EHD3, EHMT2, EIF2S1, ELANE, ELF3, ENG, ENTPD1, EP300,
EPAS1, EPO, ERCC6, ERO1A, ESR1, ETFB, ETS1, EXOC7, EZH2, EZR, F13A1, F2, F2RL1, F3, FAAP24, FABP1, FADS2, FANCD2, FANCM, FAP, FAS, FASLG, FBL, FBLN1, FBLN2,
FBXO32, FGF2, FGF23, FGFR1, FKBP3, FLI1, FLII, FLNA, FLNB, FLT1, FMR1, FN1, FOXA1, FOXC2, FOXI1, FOXP3, FSHMD1A, FURIN, GAP43, GAPDH, GATA1, GATA3, GBP1, GCG, GCH1,
GDF6, GH1, GJA1, GMNN, GNA13, GNAI1, GNAQ, GNB3, GRK2, GSK3B, GSN, GSTP1, GZMB, H2AC21, H2AX, H2AZ1, H2BC3, H3-3A, H3C14, HADHA, HAS3, HBB, HBG1, HBG2, HCLS1,
HDAC1, HDAC2, HDAC4, HDAC6, HDGF, HEXB, HGF, HIF1A, HLCS, HMGA1, HMGA2, HMGN1, HMGN2, HMOX1, HNF4A, HNRNPC, HNRNPD, HPGD, HPSE, HPSE2, HR, HSPB1, HSPB6, HSPB7, HSPB8,
HSPD1, HSPG2, HTR2A, IAPP, ICAM1, IFNG, IGF1, IGFBP7, IKBKB, IL10, IL11, IL12A, IL13, IL13RA2, IL17A, IL18, IL18BP, IL1A, IL1B, IL25, IL33, IL33R, IL6, IL6ST, IMMT,
ING2, INHA, INHBA, INO80, INO80C, IQGAP1, IQSEC1, ITGA11, ITGA2B, ITGA7, ITGAV, ITGB1, ITGB1BP2, ITGB2, ITGB3, ITGB4, ITSN2, JAG1, JPH2, JUN, JUND, KAT2B, KAT5, KCNA2, KCNA5,
KCNJ11, KCNJ5, KCNMA1, KCNN3, KCNQ1, KDM1A, KDM4B, KDR, KIT, KLF14, KLF5, KLK13, KMT2A, KMT2E, L1CAM, LAMA3, LAMB3, LAMC2, LARP7, LCA5, LEP, LEPR, LGALS1, LGALS3, LIMK2,
LINC-PINT, LIPG, LMNA, LOX, LPCAT1, LPCAT3, LPP, LRIG1, LRP1, LRPPRC, LRRK2, LUM, MAP2K1, MAP2K4, MAP3K7, MAPK1, MAPK11, MAPK14, MAPK3, MAPRE1, MAPT, MBD3, MCL1, MCOLN1, MCPH1,
MDK, MECOM, MECP2, MEP1A, MEP1B, MFAP4, MFGE8, MGP, MIB2, MICAL3, MIF, MIR1290, MIR137, MIR150, MIR181A1, MIR181B1, MIR181C, MIR181D, MIR205, MIR29C, MIR328, MIR378A, MIR424, MIR512-1, MIR512-2,
MIR584, MLLT10, MLLT3, MMP1, MMP13, MMP14, MMP2, MMP26, MMP3, MMP7, MMP8, MMP9, MPPE1, MSH2, MSH6, MSN, MT-ATP6, MTA1, MUC5AC, MYC, MYH2, MYH4, MYH9, MYL1, MYO1C,
NCAM1, NCKIPSD, NELFB, NES, NEWENTRY, NF1, NFAT5, NFE2, NFKB1, NISCH, NME1, NME2, NME4, NOL3, NOS3, NOTCH4, NOX1, NOX4, NPC2, NPHS1, NPPA, NPPB, NPPC, NPR1, NPS,
NPSR1, NPY, NR0B2, NR3C1, NR3C2, NUCLEOLIN, OCLN, OLR1, OPA1, ORM1, OSM, P4HA1, P4HA2, PAF1, PAK1, PALLD, PAPPA, PARG, PARP1, PBRM1, PCBP2, PCNA, PCSK5, PCSK6, PDCD5,
PDE10A, PDE4A, PDGFA, PDGFB, PDGFC, PDHA1, PDIA2, PDIA4, PDIA6, PDLIM4, PDLIM7, PELP1, PGF, PGR, PHB1, PHC1, PHF6, PI4KB, PIK3CA, PIK3R1, PIM1, PIP5K1B, PITX2, PKN1, PKN3,
PLAT, PLAU, PLAUR, PLEKHA1, PLN, PLOD2, PLPP6, PLTP, PNPLA3, POLDIP2, POSTN, POU1F1, POU5F1, PPARA, PPARD, PPARG, PPP1R14A, PPP2R1A, PPP3CA, PPP3CB, PRKAA1, PRKCA, PRKCD, PRKCE, PRKD1,
PRNP, PSMD2, PTCH1, PTEN, PTGS2, PTH, PTH1R, PTK2, PTK2B, PTPN11, PTPRA, RAB11A, RAB11B, RAB11FIP1, RAB5A, RAC1, RAC2, RAD51, RAP1A, RAP1B, RARA, RARB, RARRES2, RB1, RBM8A,
RBP1, RCAN1, RDX, RELA, REN, REST, RETN, RGS5, RHOA, RHOB, RHOD, RIN1, RIOX1, RMDN3, RN7SK, RNF168, RNF20, ROCK1, ROCK2, ROMO1, ROR1, ROR2, RPGR, RPLP2, RPS6KA5,
RRP1, RSF1, RSPO1, RTN4, RUVBL1, RUVBL2, S100A10, S100A12, S100A4, S100A8, SALL4, SAP130, SCARB1, SCG2, SDC1, SDC4, SEL1L, SEMA3A, SEMA7A, SERAC1, SERPIND1, SERPINE1, SERPINE2, SERPINF1, SERPING1,
SETD7, SH3BP1, SIN3A, SIRT7, SLC5A6, SLC8A1, SMAD2, SMAD3, SMARCA1, SMARCA2, SMARCA4, SMARCA5, SMARCAD1, SMARCB1, SMARCD1, SMARCE1, SNAI1, SNAI2, SNCA, SNX9, SOD1, SOD2, SOD3, SORT1, SP1,
SP110, SP3, SPARC, SPINK5, SPP1, SPTY2D1, SRC, SRCAP, SRD5A2, SRP68, SSH1, SSRP1, STAT3, STAT6, STIM1, STIM2, STK11, STK3, STUB1, STX2, TAC1, TBX21, TEK, TERT, TFAM,
TFDP2, TFF1, TFPI2, TGFB1, TGFB1I1, TGFB2, TGFB3, TGFBR2, TGM2, TH, THBS1, THEM5, TIAM1, TIMP1, TIMP2, TIMP3, TIMP4, TJP1, TLK1, TLR3, TLR4, TMSB4X, TNC, TNF, TNFAIP6,
TNFRSF11A, TNFRSF11B, TNFRSF12A, TNFRSF1A, TNFRSF1B, TNFSF10, TNFSF11, TNFSF12, TNNT2, TNS2, TNXB, TP53, TP63, TPM1, TRAF6, TRIM22, TRIM28, TRIM63, TRIP6, TRPC1, TRPV1, TRPV4, TSHR, TSLP, TSPYL1,
TSSK6, TTN, TUBA1B, TWIST1, TWIST2, TXN, TYMP, UCHL1, USP6, UTS2, VASP, VAV1, VCAM1, VCAN, VCL, VDR, VEGFA, VEGFC, VIM, VWF, WASF2, WASF3, WNT5A, WWC1, XPC,
XRCC5, XRCC6, XYLT1, XYLT2, YWHAZ, ZEB1, ZFAT, ZFP36L1, ZMYND11, ZMYND8, ZNF410, ZNF827
